Set: CLEC11A
Species: Homo sapiens
Database: Enrichr library BioPlex 2017
Set type: proteins that physically interact with the named protein or belong to its complex
Resource: http://bioplex.hms.harvard.edu/

Genes (29):
AMD1 BIRC2 CEP85 FAF2 FBXO28 FBXO45 GALC IKBIP LAMC1 LOC100507290 LRRC15 MAD1L1 MYCBP2 PATZ1 PKP4 POLRMT PRRC2B QTRT1 RNF13 SACK1B SAV1 SUGP2 TRAF7 USP54 VWA8
XIAP ZNF106 ZNF518A ZYG11B
